Organism: Gallus gallus
Source: Gene Ontology annotations
Aspect: molecular function
Evidence codes: IBA biological aspect of ancestor; IEA electronic annotation

Genes annotated directly (2):
- GRIN3A: enables, IBA
- GRIN3B: enables, IBA

Genes annotated directly: enables, IEA (7):
GRM1 GRM2 GRM3 GRM4 GRM5 GRM7 GRM8

Further genes annotated to more specific terms (12):
GRIN2C GRID2 GRIK3 GRIA4 GRIA2 GRIN2B KBP GRIN1 GRIN2A GRIK1 GRIA1 GRIK4

GO term: glutamate receptor activity
Combining with glutamate and transmitting the signal from one side of the membrane to the other to initiate a change in cell activity.
Identifier: GO:0008066
Parent terms: is a transmembrane signaling receptor activity
Child terms with annotated genes: glutamate-gated receptor activity (14); G protein-coupled glutamate receptor activity (8)
